Organism: Homo sapiens
Source: Enrichr library lncHUB lncRNA Co-Expression
Set type: genes whose expression correlates most with the named gene across public RNA-seq samples
Resource: https://amp.pharm.mssm.edu/lnchub/

Genes (100):
- ACAD10 (acyl-CoA dehydrogenase family member 10)
- ACADVL (acyl-CoA dehydrogenase very long chain)
- ACAT1 (acetyl-CoA acetyltransferase 1)
- ACO2 (aconitase 2)
- ACSM2A (acyl-CoA synthetase medium chain family member 2A)
- ADM2 (adrenomedullin 2)
- AIFM1 (apoptosis inducing factor mitochondria associated 1)
- ARHGAP24 (Rho GTPase activating protein 24)
- ATP5F1A (ATP synthase F1 subunit alpha)
- BICC1 (BicC family RNA binding protein 1)
- BIVM (basic, immunoglobulin-like variable motif containing)
- CCDC198 (coiled-coil domain containing 198)
- CLCN5 (Cl-/H+ antiporter 5)
- CLTRN (collectrin, amino acid transport regulator)
- CNDP2 (carnosine dipeptidase 2)
- CNPPD1 (cyclin Pas1/PHO80 domain containing 1)
- COG8 (component of oligomeric golgi complex 8)
- COQ9 (coenzyme Q9)
- COX7C (cytochrome c oxidase subunit 7C)
- CREB5 (cAMP responsive element binding protein 5)
- CYREN (cell cycle regulator of NHEJ)
- DGLUCY (D-glutamate cyclase)
- DLD (dihydrolipoamide dehydrogenase)
- DPY19L2 (dpy-19 like 2)
- DYNC2LI1 (dynein cytoplasmic 2 light intermediate chain 1)
- ECI1 (enoyl-CoA delta isomerase 1)
- ENTREP2 (endosomal transmembrane epsin interactor 2)
- FAHD1 (FAH domain containing oxaloacetate decarboxylase 1)
- FHL1 (four and a half LIM domains 1)
- FLRT3 (fibronectin leucine rich transmembrane protein 3)
- FXYD2 (FXYD domain containing ion transport regulator 2)
- FXYD6-FXYD2 (FXYD6-FXYD2 readthrough)
- GALNT11 (polypeptide N-acetylgalactosaminyltransferase 11)
- GALNT14 (polypeptide N-acetylgalactosaminyltransferase 14)
- GGT1 (gamma-glutamyltransferase 1)
- GLIS2 (GLIS family zinc finger 2)
- GLOD4 (glyoxalase domain containing 4)
- GSTK1 (glutathione S-transferase kappa 1)
- HIBADH (3-hydroxyisobutyrate dehydrogenase)
- HNF1B (HNF1 homeobox B)
- HOXA3 (homeobox A3)
- IMPA2 (inositol monophosphatase 2)
- ISCU (iron-sulfur cluster assembly enzyme)
- ITGB8 (integrin subunit beta 8)
- ITM2B (integral membrane protein 2B)
- KANSL1L (KAT8 regulatory NSL complex subunit 1 like)
- KCP (kielin cysteine rich BMP regulator)
- LAMB1 (laminin subunit beta 1)
- LIAT1 (ligand of ATE1)
- LRRC75B (leucine rich repeat containing 75B)
- LYG1 (lysozyme g1)
- METTL27 (methyltransferase like 27)
- MTERF2 (mitochondrial transcription termination factor 2)
- MTFR1L (mitochondrial fission regulator 1 like)
- NDUFA5 (NADH:ubiquinone oxidoreductase subunit A5)
- NDUFB2 (NADH:ubiquinone oxidoreductase subunit B2)
- NIT2 (nitrilase family member 2)
- OGDH (oxoglutarate dehydrogenase)
- OGDHL (oxoglutarate dehydrogenase L)
- PAPLN (papilin, proteoglycan like sulfated glycoprotein)
- PAX2 (paired box 2)
- PDHA1 (pyruvate dehydrogenase E1 subunit alpha 1)
- PDZK1 (PDZ domain containing 1)
- PKHD1 (PKHD1 ciliary IPT domain containing fibrocystin/polyductin)
- PLEKHH2 (pleckstrin homology, MyTH4 and FERM domain containing H2)
- POU3F3 (POU class 3 homeobox 3)
- PPARGC1A (PPARG coactivator 1 alpha)
- PREPL (prolyl endopeptidase like)
- PRKAB1 (protein kinase AMP-activated non-catalytic subunit beta 1)
- PTH2R (parathyroid hormone 2 receptor)
- RCBTB2 (RCC1 and BTB domain containing protein 2)
- RSPH14 (radial spoke head 14 homolog)
- SCIN (scinderin)
- SETD3 (SET domain containing 3, actin N3(tau)-histidine methyltransferase)
- SLC22A5 (solute carrier family 22 member 5)
- SLC25A11 (solute carrier family 25 member 11)
- SLC25A3 (solute carrier family 25 member 3)
- SLC2A11 (solute carrier family 2 member 11)
- SLC3A1 (solute carrier family 3 member 1)
- SLCO4C1 (solute carrier organic anion transporter family member 4C1)
- SLITRK4 (SLIT and NTRK like family member 4)
- SMTNL2 (smoothelin like 2)
- SNX29 (sorting nexin 29)
- SPAG7 (sperm associated antigen 7)
- SPMIP1 (sperm microtubule inner protein 1)
- SPTLC3 (serine palmitoyltransferase long chain base subunit 3)
- SULT1C4 (sulfotransferase family 1C member 4)
- TBC1D21 (TBC1 domain family member 21)
- TCTN1 (tectonic family member 1)
- TMEM129 (transmembrane protein 129, E3 ubiquitin ligase)
- TMEM139 (transmembrane protein 139)
- TNFSF12-TNFSF13 (TNFSF12-TNFSF13 readthrough)
- TNFSF13 (TNF superfamily member 13)
- TPK1 (thiamin pyrophosphokinase 1)
- TRABD2B (TraB domain containing 2B)
- TSPAN33 (tetraspanin 33)
- UQCRC2 (ubiquinol-cytochrome c reductase core protein 2)
- VPS4A (vacuolar protein sorting 4 homolog A)
- WDR91 (WD repeat domain 91)
- WWC1 (WW and C2 domain containing 1)

Gene set: LINC00533
